B4GALT7
Homo sapiens, miEAA, NPInter mature

microRNAs (4):
- hsa-miR-379-3p
- hsa-miR-3529-5p
- hsa-miR-140-3p
- hsa-miR-431-5p
